# stomach carcinoma

Organism: Drosophila melanogaster
Source: Alliance of Genome Resources disease annotations
Evidence codes: IEA electronic annotation

A stomach cancer that is located in the stomach.

Associated genes (21):
- CG14073 (uncharacterized protein): implicated via orthology, IEA based on BCOR (Hsa)
- Det (Deterin): marker via orthology, IEA based on Birc5 (Rno)
- Parp1 (Poly-(ADP-ribose) polymerase 1): implicated via orthology, IEA based on PARP1 (Hsa)
- Egfr (Epidermal growth factor receptor): marker via orthology, IEA based on ERBB2 (Hsa), ERBB3 (Hsa), ERBB4 (Hsa)
- Kdm4B (Lysine demethylase 4B): marker via orthology, IEA based on KDM4A (Hsa), KDM4C (Hsa)
- Pc (Polycomb): marker via orthology, IEA based on CBX7 (Hsa)
- Lpt (Lost PHDs of trr): marker via orthology, IEA based on KMT2C (Hsa)
- Cbl (Cbl proto-oncogene): marker via orthology, IEA based on CBLB (Hsa) | implicated via orthology, IEA based on CBLB (Hsa)
- mre11 (meiotic recombination 11): implicated via orthology, IEA based on MRE11 (Hsa)
- CD98hc (CD98 heavy chain): marker via orthology, IEA based on SLC3A2 (Hsa)
- emb (embargoed): marker via orthology, IEA based on XPO1 (Hsa)
- Vha44 (Vacuolar H[+] ATPase 44kD subunit): marker via orthology, IEA based on ATP6V1C1 (Hsa)
- btl (breathless): implicated via orthology, IEA based on FGFR2 (Hsa)
- XRCC1 (XRCC1): implicated via orthology, IEA based on XRCC1 (Hsa)
- SPARC (Secreted protein, acidic, cysteine-rich): marker via orthology, IEA based on Sparc (Rno)
- CG5989 (uncharacterized protein): marker via orthology, IEA based on LETMD1 (Hsa)
- htl (heartless): implicated via orthology, IEA based on FGFR2 (Hsa)
- CycD (Cyclin D): marker via orthology, IEA based on CCND2 (Hsa) | implicated via orthology, IEA based on CCND2 (Hsa)
- Kdm4A (Lysine demethylase 4A): marker via orthology, IEA based on KDM4A (Hsa), KDM4C (Hsa)
- Ras85D (Ras oncogene at 85D): implicated via orthology, IEA based on KRAS (Hsa)
- Kdm5 (Lysine demethylase 5): marker via orthology, IEA based on KDM5A (Hsa)

Further genes annotated to more specific terms (32):
- Rbp4 (RNA-binding protein 4)
- ci (cubitus interruptus)
- Rb97D (Ribonuclear protein at 97D)
- trr (trithorax-related)
- mnd (minidiscs)
- Gtpx (Glutathione peroxidase homolog with thioredoxin peroxidase activity)
- Apc2 (Adenomatous polyposis coli 2)
- p38b (p38b MAP kinase)
- PolE1 (DNA polymerase epsilon subunit 1)
- Mkk4 (MAP kinase kinase 4)
- Pph13 (PvuII-PstI homology 13)
- osa (osa)
- smo (smoothened)
- Cdk12 (Cyclin-dependent kinase 12)
- JhI-21 (Juvenile hormone Inducible-21)
- Apc (APC-like)
- Cat (Catalase)
- hbn (homeobrain)
- RNaseX25 (Ribonuclease X25)
- hyd (hyperplastic discs)
- Rac2 (Rac2)
- Gpxl (Glutathione peroxidase-like)
- p53 (p53)
- CatB (Catalase B)
- p38a (p38a MAP kinase)
- mys (myospheroid)
- Rtel1 (Regulator of telomere elongation helicase 1)
- Ptp36E (Protein tyrosine phosphatase 36E)
- Stat92E (Signal-transducer and activator of transcription protein at 92E)
- Ptp99A (Protein tyrosine phosphatase 99A)
- ldd (lipid droplet defective)
- Rac1 (Rac1)

Identifier: DOID:5517
Synonyms: cancer of the stomach; carcinoma of stomach; gastric carcinoma
Parent terms: is a stomach cancer; is a carcinoma
Child terms with annotated genes: gastric adenocarcinoma (34); gastric cardia carcinoma (1)
